Organism: Homo sapiens
Source: CellMarker 2.0
Tissue: Skin
Condition: Cutaneous perivascular epithelioid cell tumor

Marker genes (4):
- Melan-A: review (PMID 31685962)
- MITF (melanocyte inducing transcription factor): review (PMID 31685962)
- PMEL (premelanosome protein): reported as HMB-45; review (PMID 31685962)
- NKI/C3: review (PMID 31685962)

Cell type: Melanocyte, Skin, Cutaneous perivascular epithelioid cell tumor
Cell Ontology: CL:0000148
Papers: Cutaneous soft tissue tumors: diagnostically disorienting epithelioid tumors that are not epithelial, and other perplexing mesenchymal lesions. Modern pathology : an official journal of the United States and Canadian Academy 2019 (PMID 31685962)
